# QscR-1 iModulon

Organism: Pseudomonas aeruginosa PAO1
Source: iModulonDB, dataset precise364
Method: independent component analysis of an RNA expression compendium
Expression variance explained: 0.43%

Member genes:
- PA1891: hypothetical protein
- PA1892: hypothetical protein
- PA1893: hypothetical protein [Function unknown]
- PA1894: hypothetical protein [Post-translational modification, protein turnover,and chaperones]
- PA1895: hypothetical protein [Lipid transport and metabolism]
- PA1896: hypothetical protein
- PA1897: hypothetical protein [Lipid transport and metabolism]

Regulator: QscR
Function: PA1891-PA1897 novel operon
Category: Quorum Sensing
Overlap with the known regulon: precision 100%, recall 33%
